Organism: Saccharomyces cerevisiae S288C
Source: Alliance of Genome Resources disease annotations
Evidence codes: IEA electronic annotation

Associated genes (2):
- SAP1 (putative AAA family ATPase SAP1): implicated via orthology, IEA based on SPAST (Hsa), Spast (Mmu), spas (Dme)
- YTA6 (putative AAA family ATPase YTA6): implicated via orthology, IEA based on SPAST (Hsa), Spast (Mmu), spas (Dme)

Disease: hereditary spastic paraplegia 4
A hereditary spastic paraplegia that is characterized by slowly progressive muscle weakness and spasticity and has material basis in mutation in the SPAST gene on chromosome 2p22.
Identifier: DOID:0110792
Synonyms: autosomal dominant spastic paraplegia 4; autosomal dominant spastic paraplegia type 4; familial spastic paraplegia autosomal dominant 2; FSP2; spastic paraplegia 4; spastic paraplegia type 4
Parent terms: is a autosomal dominant disease; is a hereditary spastic paraplegia
